protein phosphatase type 2A complex (GO:0000159)
Mus musculus, miEAA, GO Annotations indirect mature

microRNAs (33):
- mmu-miR-291a-3p
- mmu-miR-181a-5p
- mmu-miR-302b-3p
- mmu-miR-302a-3p
- mmu-miR-9-5p
- mmu-miR-741-3p
- mmu-miR-5125
- mmu-miR-674-5p
- mmu-miR-149-5p
- mmu-miR-150-5p
- mmu-miR-17-5p
- mmu-miR-5101
- mmu-miR-34b-5p
- mmu-miR-19b-3p
- mmu-miR-3473d
- mmu-miR-291b-5p
- mmu-miR-294-3p
- mmu-miR-3110-5p
- mmu-miR-30e-5p
- mmu-miR-190a-5p
- mmu-miR-302d-3p
- mmu-miR-301b-3p
- mmu-miR-291a-5p
- mmu-miR-125a-5p
- mmu-miR-1199-5p
- mmu-miR-105
- mmu-miR-883b-5p
- mmu-miR-5127
- mmu-miR-295-3p
- mmu-miR-136-5p
- mmu-miR-669b-5p
- mmu-miR-425-5p
- mmu-miR-880-3p
